# Thiocolchicoside

Organism: Homo sapiens
Source: DSigDB
Evidence: Therapeutic Target Database

Inhibitor (5):
GABRA1 GABRB2 GABRG2 GLRA1 GLRB
